piasy
Homo sapiens, Harmonizome dataset GeneRIF Biological Term Annotations

Set type: biological term
Association: gene-biological term associations from literature-supported statements describing functions of genes
Measurement: association by literature curation

Genes (27):
- CAV3 (caveolin 3)
- COIL (coilin)
- EDN1 (endothelin 1)
- ETS1 (ETS proto-oncogene 1, transcription factor)
- ETV4 (ETS variant transcription factor 4)
- GATA2 (GATA binding protein 2)
- HIF1A (hypoxia inducible factor 1 subunit alpha)
- IKBKG (inhibitor of nuclear factor kappa B kinase regulatory subunit gamma)
- IRF2 (interferon regulatory factor 2)
- KAT5 (lysine acetyltransferase 5)
- MUC1 (mucin 1, cell surface associated)
- NCOA3 (nuclear receptor coactivator 3)
- NFKB1 (nuclear factor kappa B subunit 1)
- PARK7 (Parkinsonism associated deglycase)
- PIAS1 (protein inhibitor of activated STAT 1)
- PIAS4 (protein inhibitor of activated STAT 4)
- RB1CC1 (RB1 inducible coiled-coil 1)
- SMAD3 (SMAD family member 3)
- SUMO1 (small ubiquitin like modifier 1)
- TCF3 (transcription factor 3)
- TGFB1 (transforming growth factor beta 1)
- TICAM1 (TIR domain containing adaptor molecule 1)
- TOPORS (TOP1 binding arginine/serine rich protein, E3 ubiquitin ligase)
- TP73 (tumor protein p73)
- TRIM32 (tripartite motif containing 32)
- VHL (von Hippel-Lindau tumor suppressor)
- YY1 (YY1 transcription factor)
